Organism: Rattus norvegicus
Source: Gene Ontology annotations
Aspect: molecular function
Evidence codes: IBA biological aspect of ancestor; IDA direct assay; IEA electronic annotation; IMP mutant phenotype; ISO sequence orthology; ISS sequence or structural similarity

Genes annotated directly (3):
- Dck: enables, IMP PMID:7686601; IDA PMID:8305745; IEA; ISS; 2 more
- Dguok: enables, IBA
- Tk2: enables, IDA PMID:21444706; IEA; IBA; ISO

GO term: deoxycytidine kinase activity
Catalysis of the reaction: NTP + deoxycytidine = NDP + CMP.
Identifier: GO:0004137
Parent terms: is a deoxynucleoside kinase activity
